malate dehydrogenase activity
Homo sapiens, Harmonizome dataset GO Molecular Function Annotations 2015

Catalysis of the reversible conversion of pyruvate or oxaloacetate to malate. (Gene Ontology, GO_0016615)

Link: http://amigo.geneontology.org/amigo/term/GO:0016615
Set type: molecular function

Genes (7):
LIPF, MDH1, MDH1B, MDH2, ME1, ME2, ME3
